Organism: Homo sapiens
Source: CellMarker 2.0
Tissue: Brain
Condition: Glioblastoma

Marker genes (15):
- BLK (BLK proto-oncogene, Src family tyrosine kinase): experiment (PMID 32923142)
- CD19 (CD19 molecule): experiment (PMID 32764562, 32923142)
- CD79A (CD79a molecule): experiment (PMID 32923142, 34228647)
- CD79B (CD79b molecule): experiment (PMID 32923142)
- FCER2 (Fc epsilon receptor II): experiment (PMID 32923142)
- FCRLA (Fc receptor like A): experiment (PMID 32923142)
- HLA-DPB1 (major histocompatibility complex, class II, DP beta 1): experiment (PMID 34228647)
- HLA-DQA1 (major histocompatibility complex, class II, DQ alpha 1): experiment (PMID 34228647)
- IGHG1 (immunoglobulin heavy constant gamma 1 (G1m marker)): experiment (PMID 34228647)
- IGHG3 (immunoglobulin heavy constant gamma 3 (G3m marker)): experiment (PMID 34228647)
- IKZF3 (IKAROS family zinc finger 3): experiment (PMID 32923142)
- JCHAIN (joining chain of multimeric IgA and IgM): experiment (PMID 32923142)
- MS4A1 (membrane spanning 4-domains A1): reported as CD20; experiment (PMID 32764562, 32923142)
- MZB1 (marginal zone B and B1 cell specific protein): experiment (PMID 32923142)
- NUGGC (nuclear GTPase, germinal center associated): experiment (PMID 32923142)

Cell type: B cell, Brain, Glioblastoma
Cell Ontology: CL:0000236
Papers: Immune phenotyping of diverse syngeneic murine brain tumors identifies immunologically distinct types. Nature communications 2020 (PMID 32764562) | Inflammation and lymphocyte infiltration are associated with shorter survival in patients with high-grade glioma. Oncoimmunology 2020 (PMID 32923142) | Key molecular alterations in endothelial cells in human glioblastoma uncovered through single-cell RNA sequencing. JCI insight 2021 (PMID 34228647)
